Organism: Caenorhabditis elegans
Source: Alliance of Genome Resources disease annotations
Evidence codes: IEA electronic annotation

Associated genes (1):
- vps-11 (Vacuolar protein sorting-associated protein 11 homolog): implicated via orthology, IEA based on PEP5 (Sce), VPS11 (Hsa), vps11 (Dre)

Disease: hypomyelinating leukodystrophy 12
A hypomyelinating leukodystrophy characterized by autosomal recessive inheritance of severely delayed or even lack of psychomotor development that becomes apparent in the first months of life, acquired microcephaly and delayed myelination that has material basis in homozygous mutation in the VPS11 gene on chromosome 11q23.
Identifier: DOID:0060796
Synonyms: HLD12; neuroaxonal dystrophy, VPS11-related
Parent terms: is a autosomal recessive disease; is a hypomyelinating leukodystrophy
